Organism: Homo sapiens
Source: MSigDB 2026.2.Hs, Human Phenotype Ontology

Members (14):
RAPSN, CHRNE, SCN4A, ALG14, PTCRA, CHRNB1, PLEC, CHAT, DOK7, CHRND, MUSK, CHRNA1, COLQ, PREPL

Gene set: HP_ANTI_ACETYLCHOLINE_RECEPTOR_ANTIBODY_POSITIVITY
Anti-acetylcholine receptor antibody positivity. The presence of autoantibodies (immunoglobulins) in the blood circulation that react against acetylcholine receptor. [PMID:18474849]
Exact source: HP:6001064
